Organism: Mus musculus
Source: Gene Ontology annotations
Aspect: biological process
Evidence codes: IDA direct assay

Genes annotated directly (3):
- Tfap2c (transcription factor AP-2, gamma): involved in, IDA PMID:38243114
- Esrrb (estrogen related receptor, beta): involved in, IDA PMID:39361745
- Nr5a2 (nuclear receptor subfamily 5, group A, member 2): involved in, IDA PMID:37935903; IDA PMID:38243114; IDA PMID:38386558; IDA PMID:39361745

GO term: morula formation
The initial formation of a spherical embryonic mass of blastomeres formed before the blastula and resulting from cleavage of the fertilized ovum.
Identifier: GO:0140001
Parent terms: is a anatomical structure formation involved in morphogenesis
